Organism: Drosophila melanogaster
Source: FlyEnrichr library GO Biological Process GeneRIF
Set type: genes linked to the term through PubMed papers that mention both

Genes (13):
Acam, aPKC, arm, cno, Cul3, gcl, mira, nmo, numb, pk, pon, Rap1, tor

Set: localization within membrane (GO:0051668)
